# Descending Aortic Dissection

Organism: Homo sapiens
Source: Harmonizome dataset DisGeNET Gene-Disease Associations
Set type: disease
Association: gene-disease associations curated from genetic association studies
Measurement: genetic association by data aggregation from genome-wide association and other genetic association studies

Genes (15):
ACTA2, ELN, FBN1, FOXE3, LOX, MAT2A, MFAP5, MYH11, MYLK, PRKG1, SMAD3, TGFB2, TGFB3, TGFBR1, TGFBR2

Link: https://www.disgenet.org/browser/0/1/0/C4022878
